# lamellipodium

Organism: Homo sapiens
Source: Harmonizome dataset GO Cellular Component Annotations 2015
Set type: cellular component

A thin sheetlike process extended by the leading edge of a crawling fibroblast; contains a dense meshwork of actin filaments. (Gene Ontology, GO_0030027)

Genes (137):
CTTN, PIP5K1A, DGKZ, RAB3IP, RAB13, KLHL2, ABL2, PTK2, HAX1, IQGAP2, ITGB1BP1, APBB1IP, NF2, APBB2, STX2, NHS, RHOA, STX3, ITSN1, CDK5, TIAM2, PARVA, MYO10, MYLK, PODXL,
ABLIM1, STMN2, RAC1, SSH1, PDPN, AMOTL1, FGD6, FAT1, PALLD, VIL1, INPPL1, TESC, ILK, ROCK1, DAG1, MYH10, BCAR1, APC, SRGAP2, RAC3, CORO1A, ENAH, APBB1, SH3BGRL3, SLC39A14,
TSC1, TWF2, CTNNB1, NRBP1, KCNA2, PARVB, ABI2, PTK2B, MEFV, FAP, SWAP70, PLEKHH2, PXN, MCC, VAMP7, FGD4, PKN2, ARHGEF7, PSTPIP1, CTNND1, PIK3CA, SNX2, FGD1, DPYSL3, CCDC88A,
STX4, RDX, ARPC3, CORO1B, FGD5, CTNNA1, CDH2, MYO9B, WASL, CLRN1, CORO1C, FGD3, BRK1, CIB1, PHACTR4, SCRIB, CYFIP1, PKD2, SCYL3, EVL, IGF2BP1, SPATA13, ABI1, DPP4, ACTR3,
PDXP, FGD2, ALS2, NEDD9, ABLIM3, CTNNA2, ITGB1, PTPRO, ARHGEF6, CTNNA3, DYSF, GSN, AIF1, AJUBA, SNX1, MYO1G, ABI3, FER, ARAP3, AMOT, DBNL, PTPRM, RAC2, PLXND1, CARMIL1,
ARHGAP31, WASF3, SLC9A1, PTPN13, PPP1R9B, PLEKHG5, PLCG1, MCF2L, TRPV4, WASF2, RAPH1, SH3RF1

Link: http://amigo.geneontology.org/amigo/term/GO:0030027
